Organism: Rattus norvegicus
Source: Rat Genome Database disease ontology annotations
Evidence codes: ISO sequence orthology

Genes annotated directly (1):
- Il7 (interleukin 7): ISO from OMIM; ISO from ClinVar PMID:25741868

Disease: immunodeficiency 130 with HPV-related verrucosis
A primary immunodeficiency disease that is characterized mainly by the onset of warts and verrucous or plaque-like skin lesions associated with HPV infection, usually in the first 3 decades of life and that has material basis in homozygous mutation in the IL7 gene on chromosome 8q21.
Identifier: DOID:0061171
Synonyms: epidermodysplasia verruciformis 5; epidermodysplasia verruciformis, susceptibility to, 5; EV5; IMD130; immunodeficiency 130
Parent terms: is a autosomal recessive disease; is a combined immunodeficiency; is a T cell deficiency; is a epidermodysplasia verruciformis
